microRNA set: renal clear cell carcinoma
Species: Mus musculus
Database: miEAA, MNDR mature

microRNAs (1):
- mmu-miR-206-3p
